# positive regulation of Fc receptor mediated stimulatory signaling pathway

Organism: Homo sapiens
Source: miEAA, miRPathDB GO Biological process mature

microRNAs (3):
hsa-miR-203a-3p, hsa-miR-205-5p, hsa-miR-6805-5p
